# KLF5 (KLF transcription factor 5)

Organism: Homo sapiens
Source: ChEA3 tissue library, ovary
Content: genes co-expressed with the factor in samples of this tissue

Co-expressed genes (300):
TRAM1, AC104076.2, RP11-313E4.1, AC114755.4, TSPAN3, ESRP1, TRIB1, EIF5P1, RP11-759L5.2, TFG, AC068137.13, TPM4, RP3-406A7.1, ATF3, RP11-104D3.2, RP11-458F8.3, HPRT1P2, RP11-958J22.2, RP11-30K9.7, RPL17P51, SUMO1P3, HNRNPH1P3, NCOA2, HNRNPR, HS3ST6,
RYBP, ATP5PBP7, RP11-329A14.2, RP11-481K9.4, RPLP0P11, RP11-429H5.1, RP11-215P8.1, RNF19BPY, CTC-512J14.7, KLF3, SPINT2, NUTF2P7, ZBTB33, EIF4HP1, AC104651.2, MAL2, UBE2NL, KRAS, RPSAP31, ATP5F1BP1, MTND4P9, HDGF, VDAC2P2, SMARCA5, RP11-388B24.4,
EEF1A1P7, POU2AF2, AC004057.1, RPL11, RHEBP2, RPL7P5, CTB-85P21.1, ZNF664, TAF2, CD109, CES1, SLC44A2, SLC38A1, LINC03041, PERP, AKR1B10P1, GABPB1, ANXA11, CSTA, FXYD6P1, ZNF260, UBXN2B, LRRC8D, EPCAM, LGALS9C,
BAG5, RP11-618I10.1, AKR1B10, FXYD3, UGT1A10, SPON1, HMGN1, SHROOM3, COX6CP10, AHCYL1, AC024592.12, NPM1P49, KMT5B, CES1P1, MRPL3, UBAP1, INTS14, ARK2N, RPS15AP25, NFIL3, RPL7AP38, USP38, SPIN1, RPL21P6, UBE2H,
PLAGL2, FGF19, RALA, NFKBIA, HNRNPC, HES1, DCAF4L2, ELMOD2, TP53BP2, DDX3Y, ATP5PF, AC005336.4, MAGEA12, RP11-475I24.1, MACROH2A1, SINHCAF, RAB10, LGALS9B, MISP, ABHD17C, ALDH1A1, PAIP1, HSPE1P4, SPRR1A, CST5,
IPMK, KIAA0040, AF131215.1, NET1, AKR1C2, AKR1C3, SCGB1A1, RP11-804H8.5, GOLGA5, RAB8A, GS1-600G8.4, H3-3A, RAB5A, NHSL3, HNRNPUL1, DSG2, GALNT3, CFL1P4, EIF2AK2, RPS4X, HOMER2P1, TPD52, POTEKP, SOX17, RP11-361A23.3,
ARL5B, RPL4P3, CHMP4C, SPPL2A, PSMD8, NFE2L2, RPSAP28, IFT57, CSNK2A1, RP11-168J18.6, ZNF770, STAU2, RP11-109P14.8, GNAS, AKR1C1, ZNF146, AFTPH, RTN3, INAVA, RP11-704M14.2, RP11-496H1.1, RCC2, ATP5MF, MEMO1P1, RP11-466H18.1,
RP11-848P1.7, RPS11, RHEB, MAL, RPS4XP18, STAU1, CSAG1, CANX, ADNP, STAMBP, CLIC5, IGFL1, PRKCI, IL1RAP, BHLHE40, CLINT1, ZFP36L1, ADGRG2, SPRR1B, OR2T10, BEX4, COQ9, JUP, GTF2IP4, AL513122.2,
SIX4, RAI2, RP11-716A19.3, SIAH2, GAPDHP51, TM9SF2, ST6GALNAC1, HNRNPH1, SLC38A2, ZFYVE9P2, TSPAN7, KRTAP9-12P, UBTD2, HMGN3, CLDN6, CEBPG, ZNF512, WWTR1, PEX2, MTND2P16, RP11-307I14.2, ZBED3, RP11-343B5.1, CTNND1, RPS4XP21,
PDIA3, RP11-314N13.10, POLR2B, SEL1L3, BPIFA2, TMEM230, MAGEA6, SPA17P1, DPP3P1, DSCC1, MT-ND4L, MAGEA2, CETN2, RP11-15K19.2, EIF4A1P6, PARP9, VEZF1, RPL36A, IREB2, SH3BGRL2, BCRP9, SLC49A4, PTP4A1, RPSAP11, MT-CO2,
TRIM29, DYNLRB1, S100A2, CDH1, CDC42P6, HMGB3P31, SERPINB5, WBP11, IGFL1P1, MMGT1, RCN2, ANXA10, AC006449.1, AC006449.2, ISY1-RAB43, NSMCE2, MKRN1, RPL18AP3, BICD1, WDR45B, PURB, LYZL4, UBE2D3P2, CSAG4, MTATP6P1,
CCNE1, TMOD3, PDIK1L, ADAM17, ILF2, TES, TXNDC12, KDM3B, RTRAF, FOXQ1, ZKSCAN8, CAPRIN1, AP000361.2, TRIB3, ASXL2, FNBP1L, RP11-253I19.4, CTCF, DRAM2, BTG1, TRIM10, RAMACL, ABITRAM, ATF1, UGT1A6
